negative regulation of synaptic transmission, cholinergic
Drosophila melanogaster, Gene Ontology annotations

Any process that stops, prevents, or reduces the frequency, rate or extent of cholinergic synaptic transmission, the process of communication from a neuron to another neuron across a synapse using the neurotransmitter acetylcholine.

Identifier: GO:0032223
Synonyms: down regulation of synaptic transmission, cholinergic; down-regulation of synaptic transmission, cholinergic; downregulation of synaptic transmission, cholinergic
Parent terms: is a regulation of synaptic transmission, cholinergic; is a negative regulation of synaptic transmission
Regulates: negatively regulates synaptic transmission, cholinergic
Aspect: biological process
Evidence codes: IMP mutant phenotype

Genes annotated directly (1):
- SLC22A (SLC22A family member): involved in, IMP PMID:27146270
